# ZBTB2 (zinc finger and BTB domain containing 2)

Organism: Homo sapiens
Source: ChIP-Atlas target genes
Method: ChIP-seq peaks within 1 kb of the transcription start site, averaged over public experiments; at most 1,000 genes are listed

Genes ranked by mean peak score (1000):
ANKRD26, SPRTN, EXOC8, LIAT1, HEMK2, EOLA2, RPL9, LIAS, UBB, MAP2K7, MTPN, LUZP6, ADI1, THRAP3, EID2B, MIS18A, FOXJ3, POU2F1, IFNAR1, AHCYL1, TMEM43, CHCHD4, TUBD1, RPS6KB1, KHDRBS1,
ATXN2L, PHF12, PNPLA8, MRPL17, UBC, CCDC12, PREB, THAP7, SAE1, SAMHD1, RSRP1, ZNF576, IRGQ, MRPL54, SYNGR4, MAN1B1, C10orf88, SRSF10, OPA3, CHMP7, ING3, CDC42, LDHA, SPOP, API5,
LONP1, CATSPERD, KDM8, FIP1L1, CYCS, ELP6, SAFB2, SAFB, DEDD2, THOC3, LUC7L2, FMC1-LUC7L2, FMC1, SMIM11B, SMIM11, EIF4A3, SMG9, XRCC5, ORC5, MCRS1, EOLA1, RAB10, CCNT2, RAD21, MTHFD1,
HNRNPA1, CBX5, RNASEH2A, NDC80, METTL4, MYPOP, CTDP1, CDK13, TBCB, POLR2I, RALGAPB, RAPGEF6, ZNF699, CKLF-CMTM1, CKLF, MAGED2, SHC1, CKS1B, XRCC2, APC, SMC4, IFT80, ATP5PO, RPL14, AP3B1,
MOK, NUP214, ZNF571, ZNF540, UBN2, FAM220A, RTL10, GNB1L, RANBP3, DAGLB, HNRNPH1, MSL2, GUF1, BCAS2, NUP62, IL4I1, ATF5, FAM24B, TMEM250, GBA1, ABCF1, LOC100289561, ASNSD1, ASDURF, SULT6B1,
CEBPZOS, TSLIG3A, C1orf74, NDUFA8, MORN5, SPHK2, RPL18, RAB18, PDRG1, RANBP2, NOB1, PSMA4, ZBTB17, HEXIM1, NBPF1, NUDCD2, HMMR, TMED4, SLC35A4, APBB3, HBS1L, PPP1R21, SDHD, POFUT2, OSCAR,
NDUFA3, NDUFB4, WDR4, DYRK1B, SYS1, GTF2IRD2B, UBE2Q1, ABCF3, SETD4, MRPL45, CLCN3, OXSM, NGLY1, KATNIP, GTF3C1, ZNF12, ZNF547, TRAPPC2B, ZNF74, SRSF1, LOC101928764, RTF2, RNF34, RAB14, GSN,
PPP2CA, OXSR1, TIMM13, SRRM2, ADSS1, PAPOLA, DFFB, CEP104, COP1, PAGR1, DDX11, PRMT9, DAD1, RABIF, RPL36, BLOC1S4, TOMM20, SDHA, CCDC127, ZNF653, PRMT2, RAD18, AK2, CASP2, EIF5A,
PRAME, WDR13, SCAF11, MLH3, DSN1, RPL13A, SF3B6, FAM228B, GATD3B, GATD3, PSPC1, RTCA, CDC7, GTF2IRD2, RSPH14, EID1, ZNF84, ZCCHC7, ZNF559-ZNF177, ZNF559, PPP2R3B, YTHDC1, SLC2A11, TIA1, NAGK,
GTSE1, RCC1, PRRC2C, UBAP2L, LTAP1, IFT52, TMEM248, SEPSECS, FAM222B, MRPS18B, PUS7L, IRAK4, ZNF628, DNAJB6, IFT172, ZNF583, SPAST, RTN3, PITPNB, GDF5, CEP250, TSSC4, ZNF565, ZNF146, TM4SF19,
CHMP2A, DYNC2I1, RNF32, LOC100421372, HSPA14, CDNF, LRIG2, SERINC1, PKIB, OARD1, NFYA, INTS7, DTL, PSMC5, FTSJ3, ZBTB21, FADS2, ARPC1A, ZNF652, RBM7, C11orf71, FIGNL1, COX6A1, ATP6V0E2, TPR,
ODR4, SPDL1, ZNF248, TDP2, ACOT13, KXD1, S100A13, ING1, DNAJA3, CHTOP, SRP54, PCGF1, PABIR1, TAMM41, SAYSD1, POLR2H, TAF6, CNPY4, PHF6, RBAK-RBAKDN, RBAK, POLR3B, MYCBP, TBC1D30, GNS,
IRF3, BCL2L12, RBM23, TRMO, PPP1R8, PBRM1, GNL3, PHF14, MRFAP1, POLA2, POM121, PDXDC1, MOB4, DHDDS, TRAPPC3, TCFL5, FITM2, TRIM37, RSU1, UQCC2, CSTF1, AURKA, RDM1, SELENOT, SNRNP70,
YEATS4, RPS13, NAPG, NUDT15, EID2, CISD1, TXNDC9, RTRAF, EIF5B, MTIF3, NPRL3, CAPNS1, HINT1, ASCC1, ANAPC16, MRS2, IMPDH2, VPS37A, CNOT7, TIMM21, FBXO15, TMEM161B, PTTG1IP, ACYP2, U2AF2,
ZDHHC5, ZNF791, ZNF490, DYNC2I2, SUMF2, ZBED11, MBD1, EIF1, ZC3H15, CANT1, ZNF185, USP36, USO1, MAGEB1, THAP12, GVQW3, APPBP2, LYSMD3, HINFP, NAF1, MRTFB, CRB1, DHX34, XRCC6, DESI1,
CFAP206, APBA3, CBR4, POLR2F, C22orf23, PGAM1, DHRS7B, MRPS18C, HELQ, PIP5K1A, TSEN2, CEP78, ELOF1, HEATR5B, GPATCH11, AP1M1, RAB35, PTRHD1, CENPO, SH3YL1, ACP1, RAB8A, SF1, SART1, KIF2C,
MAPKAP1, ENTPD6, TCAIM, EIF2S2, ZNF607, DLD, ZSCAN30, YBEY, MCM3AP, NPM1, TMEM109, UBE3C, METTL15, KIF18A, ZNF567, COX18, ATP5MC2, CALR, ARIH1, THAP5, DNAJB9, TMEM209, INTS13, FGFR1OP2, KIF3A,
RABGEF1, RCBTB2, TIPRL, NANP, KIFAP3, CFAP418, ZDHHC12, STK32C, LRRC27, ALAS1, OPA1, TCF19, H3-3B, CCHCR1, RHPN1, MRPL36, SYCE2, VPS26B, RBM12B, NCAPD3, PAXBP1, DTX2, UROS, BCCIP, UQCRB,
NARS2, PCNX3, LENG8, WDR45B, SKIC3, ARSK, EEF1AKMT1, MKNK1, ZMYM4, ZNF292, RPL5, ZC3H8, VPS35, SCAP, TRIM46, KRTCAP2, UBE2S, ZNHIT1, PLOD3, MTHFSD, NDUFA12, CYRIB, PWP1, SREBF1, WDR33,
TBC1D32, SNX8, MESP2, TUBA1B, GMCL1, ESCO1, RHBDD1, HILPDA, RPL22, DNA2, CDK11B, C5orf15, TRMT10A, PALB2, MTTP, DCTN5, ARB2A, ALKBH3, AIP, CCNL1, USP32, GNPDA2, SMARCA5, HNRNPU, ZNF784,
ZNF548, ENDOG, GET1, BRK1, TAOK2, CCDC86, SMAP2, SUMO2, INTS12, GSTCD, HINT3, PPP1R11, NRBF2, NOL7, CCT5, ATPSCKMT, DPF2, TSGA10, C2orf15, ZNF555, PEAK1, HMG20A, EXOC6B, CDK11A, SNRPG,
KDM3A, SCO2, IFT70A, SWI5, SCLT1, GOLGA2, CIPC, C4orf33, SF3A2, PLEKHJ1, LSM8, SARS2, MRPS12, CTU1, KIF22, SMARCA4, CLK2, FBXO5, TIMM17A, GRHPR, TAX1BP3, STIM2, SINHCAF, EMC6, SENP2,
TFG, GARIN5A, EMC10, YTHDC2, NUP107, TXNL1, SOS1, RPS3, PSMA2, MRPL32, EIF3E, CACYBP, PFKFB4, MIB1, AGFG2, TMEM141, RAB6A, SMARCC1, VCPIP1, MAP4K1, EIF3K, C8orf44-SGK3, ALDH16A1, WARS2, POLR2J3,
COQ3, E2F6, EXOG, ERCC6, STX12, RPS5, UNK, ZSCAN5A, RAD23A, GDPD1, WDR89, SHMT2, PLK4, TOP3B, SAMTOR, FASTKD1, CHMP3, ATP6V1F, MTO1, ZNF417, TMEM167B, BRD2, CSNK1A1, CCNI, POLR2G,
TRMT2A, RANBP1, MAP3K14, PACRGL, USP37, DDRGK1, CNOT9, BAHCC1, AP1G2, MTCH2, GOPC, OXA1L, KIFC1, RACGAP1, CHD1, SELENOI, ADGRF3, PEX16, ARMC2, SPC24, IPO11, LYRM1, DCUN1D3, TRIM33, ZSCAN32,
ZNF174, MED4, AARSD1, ZNF717, PFDN1, PARK7, SRD5A1, MORC3, MYBBP1A, ZNF180, MYL5, CDC5L, ATP5ME, NDUFC2-KCTD14, NDUFC2, EXOSC5, CARNMT1, BCKDHA, SPRY4, SHBG, FXR2, DNAJC28, PTPN4, SYNCRIP, TIPARP,
MRPS33, MRNIP, NAA16, MTRF1, ERCC2, PTPN23, NEIL3, ZNF638, CZIB, MIB2, CCDC97, R3HDM2, PPP1R12A, ZBTB35, BLOC1S2, BUB1B, TMEM106B, VHL, AMZ2, CENPBD1P, IBA57, GMPPB, TMEM14A, SLC39A7, RXRB,
MIER1, DNAI4, ZNF473, VRK3, CCDC138, USP21, C6orf136, GRB2, PPME1, C2CD3, EIF2D, CBLL1, NDUFAF5, ESF1, BRPF1, HACL2, CCAR1, ZCWPW1, MEPCE, PPP1R12B, RNF187, ILF3, MCM6, MLST8, YJU2B,
LSM2, CYB5R4, DPYSL2, GTPBP10, NAA25, AKTIP, DDX41, SDHAF3, SHPRH, ASB8, NFKBID, LEKR1, ZBTB43, TOLLIP, LOC102724594, U2AF1, SMIM14, ZNF77, PIGF, CRIPT, SNAP47, JMJD4, RPP38, ZNF182, SPACA5,
RGL1, ARPC5, OCIAD1, FTSJ1, SLC35B3, RBMX2, PPP6R1, ZFP14, PLA2G4C, ADAM10, MRPL34, FADD, CCS, CCDC87, POT1, SARS1, RPA2, TOP1, SUPT6H, SDF2, KLHL27, LYPLAL1, SBNO1, PPP1R15B, EXO1,
VDAC3, SPPL2B, LSM7, MEIG1, SS18L2, SEC22C, RPL3, ZMYM1, VGF, DYNC2LI1, ETFDH, DHX15, COG6, C4orf46, PAIP2, RAB5A, MRPL24, MCOLN1, EFHB, DENND2B, KANK1, CCDC167, IQCC, KRR1, KDM5C,
ATG7, TEX14, RAD51C, HP1BP3, WDR18, MESP1, CSDE1, RIOK2, GFOD2, UVSSA, HASPIN, ATP6V0B, RFX1, INO80C, YIPF2, TIMM29, RPS19, RMND1, B3GALNT2, DCPH1, ALG8, RAB3GAP2, PHC3, MEF2A, PSMB5,
PRRC2B, SBDS, P4HA1, VARS2, POMT1, TOMM7, NUP58, PARD6A, CEP295, ACD, TXLNA, RPL10, PDCD2L, FARSB, DMRTB1, RBM3, IMMT, PPP1CB, THAP11, HSPA8, PBLD, HNRNPH3, BRD7, COQ8A, RPRD2,
NDUFS7, KIN, ATP5F1C, NKTR, ZNF644, STARD6, EIF2B3, C18orf54, NSMCE3, LYPLA1, ZFAND3, TMF1, BLOC1S5, PTCD3, POLR1A, PSMA1, H6PD, MZT1, HAPSTR1, BORA, TMX1, RAB1B, NUBP1, ELP5, CTDNEP1,
WWOX, ITGB3BP, ICE2, EFCAB7, CNOT4, WDR5B, ZC3H14, SLC60A2, C5orf24, BAG6, PLS1, ZNF692, HGS, ARL16, AP1G1, TRAPPC9, UBE4A, IFT140, CRAMP1, ANGEL2, NEIL2, NDUFS6, PTGES3, CKS2, COMMD8,
POFUT4, LZTR1, PPP1R12C, PACC1, VPS4B, PGRMC2, PLD3, C19orf47, ZNF391, ZNF674, TRMT11, ZNF285, ZNF554, SIX5, WIPF2, INTS2, ZNF444, MGA, CFDP1, HNRNPL, FNBP4, CRKL, P3H1, MED28, TCTA,
RHOA, FAM13B, PNPLA6, WDR45, FZR1, CENPN, DCAF8, CLPB, ATP6V1G1, RMI2, MMADHC, DDX10, TAF1B, AXDND1, SLC38A12, NDUFA6, NAT9, GTF2I, VMAC, NDUFA11, BCLAF1, SPG11, DNMT1, PARD6B, MAJIN,
INTS3, ZNF41, SMURF1, SLC30A5, PCNA, OSER1, NUP50, NR1D1, NIPA2, SLC16A1, TRIT1, MST1, TTI2, DNAJC5, ERGIC3, PNISR, AATF, MLX, RPP14, HTD2, HDDC2, ZNF76, USP54, PGLS, TCP1,
SNX12, MRPL18, CENPI, EXOSC10, CC2D1B, TSACC, EXOSC2, CCT3, AFG2B, GATM, ZNF281, CCDC107, TOR1AIP1, KAT7, NDUFA5, DKC1, MAFG, PDCD4, NMRAL1, HMOX2, ABCA3, ZSWIM9, ZNF484, SDCCAG8, LIG1,
CEP170, PCIF1, ZNF582, PABPC1, DNAJB12, BTF3, ZNF526, ZNF497, THOC6, MED11, LOC100287896, LIPT2, HCFC1R1, ITFG2, TRNAU1AP, TTC9C, TMEM50A, HNRNPUL2, DNAJC25-GNG10, DNAJC25, ZFYVE19, SEC24C, DNAJC17, PDCD6IP, AIFM1
